TGF-beta signaling pathway
Mus musculus, miEAA, KEGG mature

microRNAs (165):
mmu-miR-466k, mmu-miR-1197-3p, mmu-miR-425-5p, mmu-miR-2183, mmu-miR-106b-5p, mmu-miR-9-5p, mmu-miR-335-3p, mmu-let-7e-5p, mmu-miR-669m-3p, mmu-miR-34c-5p, mmu-miR-344d-3p, mmu-miR-466l-5p, mmu-miR-466f, mmu-miR-1b-5p, mmu-miR-155-5p, mmu-miR-146a-5p, mmu-miR-23b-3p, mmu-miR-3102-5p, mmu-let-7b-5p, mmu-miR-466q, mmu-miR-23b-5p, mmu-miR-466e-3p, mmu-miR-93-5p, mmu-miR-501-5p, mmu-miR-883b-3p,
mmu-miR-200c-3p, mmu-miR-3968, mmu-miR-340-5p, mmu-miR-298-5p, mmu-miR-196b-5p, mmu-miR-139-5p, mmu-miR-669e-5p, mmu-miR-466n-3p, mmu-miR-329-3p, mmu-miR-145a-5p, mmu-miR-141-3p, mmu-miR-122-5p, mmu-miR-30c-5p, mmu-miR-27b-3p, mmu-miR-2136, mmu-miR-297a-5p, mmu-miR-665-3p, mmu-miR-495-3p, mmu-miR-149-5p, mmu-miR-883a-5p, mmu-miR-434-3p, mmu-miR-98-5p, mmu-miR-466o-3p, mmu-miR-706, mmu-miR-223-3p,
mmu-miR-466d-5p, mmu-miR-351-5p, mmu-miR-29b-2-5p, mmu-miR-10a-5p, mmu-miR-1264-3p, mmu-miR-27a-3p, mmu-miR-466p-3p, mmu-miR-677-5p, mmu-miR-466i-5p, mmu-miR-3064-5p, mmu-miR-1192, mmu-miR-1897-5p, mmu-miR-466f-5p, mmu-miR-15a-5p, mmu-miR-148a-3p, mmu-miR-125b-5p, mmu-miR-20b-5p, mmu-miR-125a-5p, mmu-miR-709, mmu-miR-344e-3p, mmu-miR-466a-3p, mmu-miR-10b-5p, mmu-miR-210-3p, mmu-miR-687, mmu-miR-466l-3p,
mmu-miR-362-3p, mmu-miR-23a-3p, mmu-miR-126a-5p, mmu-miR-449a-5p, mmu-let-7c-5p, mmu-miR-146a-3p, mmu-miR-181a-5p, mmu-miR-20a-5p, mmu-miR-378a-3p, mmu-miR-19b-3p, mmu-miR-466i-3p, mmu-miR-877-3p, mmu-miR-590-3p, mmu-miR-24-3p, mmu-miR-297b-3p, mmu-miR-29a-3p, mmu-miR-24-2-5p, mmu-miR-323-5p, mmu-miR-370-3p, mmu-miR-199a-5p, mmu-miR-17-5p, mmu-miR-5101, mmu-miR-130b-3p, mmu-miR-129-1-3p, mmu-miR-7a-5p,
mmu-miR-1969, mmu-miR-186-5p, mmu-miR-30e-5p, mmu-miR-669c-3p, mmu-miR-29b-3p, mmu-miR-140-3p, mmu-miR-3470b, mmu-miR-19a-3p, mmu-miR-669f-3p, mmu-miR-124-3p, mmu-miR-467g, mmu-miR-410-3p, mmu-miR-136-5p, mmu-miR-466f-3p, mmu-miR-21a-5p, mmu-miR-466b-3p, mmu-miR-883a-3p, mmu-miR-133a-3p, mmu-miR-26a-5p, mmu-miR-18b-5p, mmu-miR-200a-3p, mmu-miR-301b-3p, mmu-miR-378b, mmu-miR-106a-5p, mmu-miR-146b-5p,
mmu-miR-140-5p, mmu-miR-30a-5p, mmu-miR-1903, mmu-miR-667-3p, mmu-miR-31-5p, mmu-miR-206-3p, mmu-miR-181b-5p, mmu-miR-196a-5p, mmu-miR-3072-3p, mmu-miR-494-3p, mmu-miR-135a-5p, mmu-miR-199a-3p, mmu-miR-466c-3p, mmu-miR-3082-5p, mmu-miR-451a, mmu-miR-129-2-3p, mmu-miR-758-3p, mmu-miR-7b-5p, mmu-miR-18a-5p, mmu-miR-467f, mmu-miR-3065-5p, mmu-miR-342-3p, mmu-miR-3473c, mmu-miR-466d-3p, mmu-miR-324-3p,
mmu-miR-3085-3p, mmu-miR-132-3p, mmu-miR-5098, mmu-miR-466m-3p, mmu-miR-296-3p, mmu-miR-129-5p, mmu-miR-1894-5p, mmu-miR-377-3p, mmu-miR-362-5p, mmu-miR-541-5p, mmu-miR-431-5p, mmu-miR-503-5p, mmu-miR-497b, mmu-miR-1199-5p, mmu-miR-339-5p
